Organism: Xenopus tropicalis
Source: Alliance of Genome Resources disease annotations
Evidence codes: IEA electronic annotation

Associated genes (3):
- ctns (cystinosin, lysosomal cystine transporter): implicated via orthology, IEA based on CTNS (Hsa); IEA based on CTNS (Hsa), Ctns (Mmu), Ctns (Rno), ERS1 (Sce), ctns (Dre),
- cdk4 (cyclin-dependent kinase 4): implicated via orthology, IEA based on CAK1 (Sce)
- cdk6 (cyclin-dependent kinase 6): implicated via orthology, IEA based on CAK1 (Sce)

Disease: cystinosis
A lysosomal storage disease characterized by the abnormal accumulation of cystine in the lysosomes. It follows an autosomal recessive inheritance pattern and that has material basis in mutations in the CTNS gene, located on chromosome 17.
Identifier: DOID:1064
Synonyms: CTNS; cystine diatheses; Cystine Diathesis; Cystine Disease; cystine diseases; Cystine Storage Disease
Parent terms: is a autosomal recessive disease; is a lysosomal storage disease
